Organism: Homo sapiens
Source: Enrichr library DisGeNET
Set type: genes associated with a disease
Resource: https://www.disgenet.org

Genes (14):
ATRX, BCOR, CTAG1A, CTAG1B, HBHR, MET, SHCBP1, SLC12A3, SLC3A1, SS18, SS18L1, SSX2, SSX2B, TP53

Gene set: Adult Synovial Sarcoma
